# xanthinuria type I

Organism: Homo sapiens
Source: Rat Genome Database disease ontology annotations
Evidence codes: EXP inferred from experiment; IAGP association of genotype and phenotype

A xanthinuria characterized by isolated deficiency of xanthine dehydrogenase that has material basis in homozygous or compound heterozygous mutation in the XDH gene on chromosome 2p23.

Genes annotated directly (3):
- FSHR (follicle stimulating hormone receptor): IAGP from ClinVar PMID:25741868
- SRD5A2 (steroid 5 alpha-reductase 2): IAGP from ClinVar
- XDH (xanthine dehydrogenase): EXP from CTD; IAGP from ClinVar; IAGP from OMIM; 9 more

Identifier: DOID:0070452
Synonyms: HEREDITARY XANTHINURIA TYPE 1; XAN1
Parent terms: is a xanthinuria
